# protein-containing complex (GO:0032991) (part 1 of 2)

Organism: Homo sapiens
Source: miEAA, GO Annotations indirect mature

microRNAs (2356):
hsa-let-7a-2-3p, hsa-let-7a-3p, hsa-let-7a-5p, hsa-let-7b-3p, hsa-let-7b-5p, hsa-let-7c-3p, hsa-let-7c-5p, hsa-let-7d-5p, hsa-let-7e-5p, hsa-let-7f-1-3p, hsa-let-7f-2-3p, hsa-let-7f-5p, hsa-let-7g-3p, hsa-let-7g-5p, hsa-let-7i-3p, hsa-let-7i-5p, hsa-miR-1-3p, hsa-miR-1-5p, hsa-miR-100-3p, hsa-miR-100-5p, hsa-miR-101-3p, hsa-miR-101-5p, hsa-miR-103a-2-5p, hsa-miR-103a-3p, hsa-miR-103b,
hsa-miR-105-5p, hsa-miR-106a-3p, hsa-miR-106a-5p, hsa-miR-106b-3p, hsa-miR-106b-5p, hsa-miR-107, hsa-miR-10a-3p, hsa-miR-10a-5p, hsa-miR-10b-3p, hsa-miR-10b-5p, hsa-miR-1178-3p, hsa-miR-1178-5p, hsa-miR-1179, hsa-miR-1180-3p, hsa-miR-1180-5p, hsa-miR-1182, hsa-miR-1183, hsa-miR-1184, hsa-miR-1185-1-3p, hsa-miR-1185-2-3p, hsa-miR-1185-5p, hsa-miR-1193, hsa-miR-1197, hsa-miR-1199-5p, hsa-miR-1200,
hsa-miR-1202, hsa-miR-1203, hsa-miR-1205, hsa-miR-1206, hsa-miR-1207-3p, hsa-miR-1207-5p, hsa-miR-1208, hsa-miR-122-3p, hsa-miR-122-5p, hsa-miR-1224-3p, hsa-miR-1224-5p, hsa-miR-1225-3p, hsa-miR-1225-5p, hsa-miR-1226-3p, hsa-miR-1226-5p, hsa-miR-1227-3p, hsa-miR-1227-5p, hsa-miR-1228-3p, hsa-miR-1228-5p, hsa-miR-1229-3p, hsa-miR-1229-5p, hsa-miR-122b-3p, hsa-miR-122b-5p, hsa-miR-1233-3p, hsa-miR-1233-5p,
hsa-miR-1234-3p, hsa-miR-1236-3p, hsa-miR-1236-5p, hsa-miR-1237-3p, hsa-miR-1237-5p, hsa-miR-1238-3p, hsa-miR-1238-5p, hsa-miR-124-3p, hsa-miR-124-5p, hsa-miR-1243, hsa-miR-1244, hsa-miR-1245a, hsa-miR-1245b-3p, hsa-miR-1245b-5p, hsa-miR-1246, hsa-miR-1247-3p, hsa-miR-1247-5p, hsa-miR-1248, hsa-miR-1249-5p, hsa-miR-1250-3p, hsa-miR-1250-5p, hsa-miR-1251-3p, hsa-miR-1252-3p, hsa-miR-1252-5p, hsa-miR-1253,
hsa-miR-1255a, hsa-miR-1255b-2-3p, hsa-miR-1255b-5p, hsa-miR-1256, hsa-miR-1257, hsa-miR-1258, hsa-miR-125a-3p, hsa-miR-125a-5p, hsa-miR-125b-1-3p, hsa-miR-125b-2-3p, hsa-miR-125b-5p, hsa-miR-126-3p, hsa-miR-126-5p, hsa-miR-1260a, hsa-miR-1260b, hsa-miR-1261, hsa-miR-1262, hsa-miR-1263, hsa-miR-1264, hsa-miR-1265, hsa-miR-1266-3p, hsa-miR-1266-5p, hsa-miR-1267, hsa-miR-1268a, hsa-miR-1268b,
hsa-miR-127-3p, hsa-miR-127-5p, hsa-miR-1270, hsa-miR-1271-3p, hsa-miR-1271-5p, hsa-miR-1272, hsa-miR-1273h-3p, hsa-miR-1273h-5p, hsa-miR-1275, hsa-miR-1276, hsa-miR-1277-5p, hsa-miR-1278, hsa-miR-1279, hsa-miR-128-1-5p, hsa-miR-128-2-5p, hsa-miR-128-3p, hsa-miR-1281, hsa-miR-1282, hsa-miR-1283, hsa-miR-1284, hsa-miR-1285-3p, hsa-miR-1285-5p, hsa-miR-1286, hsa-miR-1287-3p, hsa-miR-1287-5p,
hsa-miR-1288-3p, hsa-miR-1288-5p, hsa-miR-1289, hsa-miR-129-1-3p, hsa-miR-129-2-3p, hsa-miR-129-5p, hsa-miR-1290, hsa-miR-1291, hsa-miR-1292-3p, hsa-miR-1292-5p, hsa-miR-1293, hsa-miR-1294, hsa-miR-1295a, hsa-miR-1295b-3p, hsa-miR-1295b-5p, hsa-miR-1296-3p, hsa-miR-1296-5p, hsa-miR-1297, hsa-miR-1298-5p, hsa-miR-1299, hsa-miR-1301-3p, hsa-miR-1301-5p, hsa-miR-1302, hsa-miR-1303, hsa-miR-1304-3p,
hsa-miR-1304-5p, hsa-miR-1305, hsa-miR-1306-5p, hsa-miR-1307-3p, hsa-miR-130a-3p, hsa-miR-130a-5p, hsa-miR-130b-3p, hsa-miR-130b-5p, hsa-miR-132-3p, hsa-miR-1321, hsa-miR-1322, hsa-miR-1323, hsa-miR-1324, hsa-miR-133a-3p, hsa-miR-133a-5p, hsa-miR-133b, hsa-miR-134-3p, hsa-miR-134-5p, hsa-miR-1343-3p, hsa-miR-1343-5p, hsa-miR-135a-3p, hsa-miR-135a-5p, hsa-miR-135b-3p, hsa-miR-135b-5p, hsa-miR-136-3p,
hsa-miR-136-5p, hsa-miR-137-3p, hsa-miR-138-1-3p, hsa-miR-138-2-3p, hsa-miR-138-5p, hsa-miR-139-3p, hsa-miR-139-5p, hsa-miR-140-3p, hsa-miR-140-5p, hsa-miR-141-3p, hsa-miR-141-5p, hsa-miR-142-3p, hsa-miR-142-5p, hsa-miR-143-3p, hsa-miR-143-5p, hsa-miR-144-3p, hsa-miR-145-3p, hsa-miR-145-5p, hsa-miR-1468-3p, hsa-miR-1468-5p, hsa-miR-146a-3p, hsa-miR-146a-5p, hsa-miR-146b-3p, hsa-miR-146b-5p, hsa-miR-1470,
hsa-miR-147a, hsa-miR-147b-3p, hsa-miR-148a-3p, hsa-miR-148a-5p, hsa-miR-148b-3p, hsa-miR-148b-5p, hsa-miR-149-3p, hsa-miR-149-5p, hsa-miR-150-3p, hsa-miR-150-5p, hsa-miR-151a-3p, hsa-miR-151a-5p, hsa-miR-151b, hsa-miR-152-3p, hsa-miR-152-5p, hsa-miR-153-3p, hsa-miR-153-5p, hsa-miR-1537-5p, hsa-miR-1538, hsa-miR-154-3p, hsa-miR-154-5p, hsa-miR-155-3p, hsa-miR-155-5p, hsa-miR-1587, hsa-miR-15a-3p,
hsa-miR-15a-5p, hsa-miR-15b-3p, hsa-miR-15b-5p, hsa-miR-16-1-3p, hsa-miR-16-2-3p, hsa-miR-16-5p, hsa-miR-17-3p, hsa-miR-17-5p, hsa-miR-181a-2-3p, hsa-miR-181a-5p, hsa-miR-181b-2-3p, hsa-miR-181b-3p, hsa-miR-181b-5p, hsa-miR-181c-5p, hsa-miR-181d-3p, hsa-miR-181d-5p, hsa-miR-182-3p, hsa-miR-182-5p, hsa-miR-1825, hsa-miR-1827, hsa-miR-183-3p, hsa-miR-183-5p, hsa-miR-184, hsa-miR-185-3p, hsa-miR-185-5p,
hsa-miR-186-3p, hsa-miR-186-5p, hsa-miR-187-5p, hsa-miR-188-3p, hsa-miR-188-5p, hsa-miR-18a-3p, hsa-miR-18a-5p, hsa-miR-18b-3p, hsa-miR-18b-5p, hsa-miR-1908-3p, hsa-miR-1908-5p, hsa-miR-1909-3p, hsa-miR-190a-3p, hsa-miR-190a-5p, hsa-miR-190b-5p, hsa-miR-191-3p, hsa-miR-191-5p, hsa-miR-1910-3p, hsa-miR-1910-5p, hsa-miR-1911-3p, hsa-miR-1911-5p, hsa-miR-1912-3p, hsa-miR-1913, hsa-miR-1914-3p, hsa-miR-1914-5p,
hsa-miR-1915-3p, hsa-miR-1915-5p, hsa-miR-192-3p, hsa-miR-192-5p, hsa-miR-193a-3p, hsa-miR-193a-5p, hsa-miR-193b-3p, hsa-miR-193b-5p, hsa-miR-194-3p, hsa-miR-194-5p, hsa-miR-195-3p, hsa-miR-195-5p, hsa-miR-196a-3p, hsa-miR-196a-5p, hsa-miR-196b-5p, hsa-miR-197-3p, hsa-miR-197-5p, hsa-miR-1972, hsa-miR-1976, hsa-miR-198, hsa-miR-199a-3p, hsa-miR-199a-5p, hsa-miR-199b-3p, hsa-miR-199b-5p, hsa-miR-19a-3p,
hsa-miR-19a-5p, hsa-miR-19b-1-5p, hsa-miR-19b-2-5p, hsa-miR-19b-3p, hsa-miR-200a-3p, hsa-miR-200a-5p, hsa-miR-200b-3p, hsa-miR-200b-5p, hsa-miR-200c-3p, hsa-miR-200c-5p, hsa-miR-202-3p, hsa-miR-202-5p, hsa-miR-203a-3p, hsa-miR-203a-5p, hsa-miR-203b-3p, hsa-miR-203b-5p, hsa-miR-204-3p, hsa-miR-204-5p, hsa-miR-205-3p, hsa-miR-205-5p, hsa-miR-2052, hsa-miR-2053, hsa-miR-2054, hsa-miR-206, hsa-miR-208a-3p,
hsa-miR-208a-5p, hsa-miR-208b-3p, hsa-miR-208b-5p, hsa-miR-20a-3p, hsa-miR-20a-5p, hsa-miR-20b-3p, hsa-miR-20b-5p, hsa-miR-21-3p, hsa-miR-21-5p, hsa-miR-210-3p, hsa-miR-210-5p, hsa-miR-211-3p, hsa-miR-211-5p, hsa-miR-2110, hsa-miR-2113, hsa-miR-2114-3p, hsa-miR-2114-5p, hsa-miR-2115-3p, hsa-miR-2115-5p, hsa-miR-2116-3p, hsa-miR-2116-5p, hsa-miR-2117, hsa-miR-212-3p, hsa-miR-212-5p, hsa-miR-214-3p,
hsa-miR-214-5p, hsa-miR-215-3p, hsa-miR-215-5p, hsa-miR-216a-3p, hsa-miR-216a-5p, hsa-miR-216b-3p, hsa-miR-216b-5p, hsa-miR-217-5p, hsa-miR-218-2-3p, hsa-miR-218-5p, hsa-miR-219a-1-3p, hsa-miR-219a-2-3p, hsa-miR-219a-5p, hsa-miR-219b-3p, hsa-miR-219b-5p, hsa-miR-22-3p, hsa-miR-22-5p, hsa-miR-221-3p, hsa-miR-221-5p, hsa-miR-222-3p, hsa-miR-222-5p, hsa-miR-223-3p, hsa-miR-223-5p, hsa-miR-224-3p, hsa-miR-224-5p,
hsa-miR-2276-3p, hsa-miR-2276-5p, hsa-miR-2277-3p, hsa-miR-2277-5p, hsa-miR-2278, hsa-miR-2355-3p, hsa-miR-2355-5p, hsa-miR-2392, hsa-miR-23a-3p, hsa-miR-23a-5p, hsa-miR-23b-3p, hsa-miR-23b-5p, hsa-miR-23c, hsa-miR-24-1-5p, hsa-miR-24-2-5p, hsa-miR-24-3p, hsa-miR-2467-3p, hsa-miR-2467-5p, hsa-miR-25-3p, hsa-miR-25-5p, hsa-miR-2681-5p, hsa-miR-2682-3p, hsa-miR-2682-5p, hsa-miR-26a-1-3p, hsa-miR-26a-2-3p,
hsa-miR-26a-5p, hsa-miR-26b-3p, hsa-miR-26b-5p, hsa-miR-27a-3p, hsa-miR-27a-5p, hsa-miR-27b-3p, hsa-miR-27b-5p, hsa-miR-28-3p, hsa-miR-28-5p, hsa-miR-2861, hsa-miR-2909, hsa-miR-296-3p, hsa-miR-296-5p, hsa-miR-297, hsa-miR-298, hsa-miR-299-3p, hsa-miR-299-5p, hsa-miR-29a-3p, hsa-miR-29a-5p, hsa-miR-29b-1-5p, hsa-miR-29b-2-5p, hsa-miR-29b-3p, hsa-miR-29c-3p, hsa-miR-29c-5p, hsa-miR-300,
hsa-miR-301a-3p, hsa-miR-301a-5p, hsa-miR-301b-3p, hsa-miR-301b-5p, hsa-miR-302a-3p, hsa-miR-302a-5p, hsa-miR-302b-3p, hsa-miR-302b-5p, hsa-miR-302c-3p, hsa-miR-302c-5p, hsa-miR-302d-3p, hsa-miR-302d-5p, hsa-miR-302e, hsa-miR-302f, hsa-miR-3064-3p, hsa-miR-3065-3p, hsa-miR-3065-5p, hsa-miR-3074-3p, hsa-miR-3074-5p, hsa-miR-30a-3p, hsa-miR-30a-5p, hsa-miR-30b-3p, hsa-miR-30b-5p, hsa-miR-30c-1-3p, hsa-miR-30c-2-3p,
hsa-miR-30c-5p, hsa-miR-30d-3p, hsa-miR-30d-5p, hsa-miR-30e-3p, hsa-miR-30e-5p, hsa-miR-31-3p, hsa-miR-31-5p, hsa-miR-3115, hsa-miR-3116, hsa-miR-3117-3p, hsa-miR-3117-5p, hsa-miR-3118, hsa-miR-3119, hsa-miR-3120-3p, hsa-miR-3120-5p, hsa-miR-3121-3p, hsa-miR-3121-5p, hsa-miR-3122, hsa-miR-3123, hsa-miR-3124-3p, hsa-miR-3124-5p, hsa-miR-3125, hsa-miR-3126-5p, hsa-miR-3127-3p, hsa-miR-3127-5p,
hsa-miR-3128, hsa-miR-3129-3p, hsa-miR-3129-5p, hsa-miR-3130-3p, hsa-miR-3130-5p, hsa-miR-3132, hsa-miR-3133, hsa-miR-3134, hsa-miR-3135a, hsa-miR-3135b, hsa-miR-3136-3p, hsa-miR-3136-5p, hsa-miR-3137, hsa-miR-3138, hsa-miR-3139, hsa-miR-3140-3p, hsa-miR-3140-5p, hsa-miR-3141, hsa-miR-3142, hsa-miR-3143, hsa-miR-3144-3p, hsa-miR-3144-5p, hsa-miR-3145-3p, hsa-miR-3145-5p, hsa-miR-3147,
hsa-miR-3148, hsa-miR-3149, hsa-miR-3150a-3p, hsa-miR-3150b-3p, hsa-miR-3151-5p, hsa-miR-3152-3p, hsa-miR-3152-5p, hsa-miR-3153, hsa-miR-3154, hsa-miR-3155a, hsa-miR-3155b, hsa-miR-3156-3p, hsa-miR-3157-3p, hsa-miR-3157-5p, hsa-miR-3158-3p, hsa-miR-3158-5p, hsa-miR-3159, hsa-miR-3160-3p, hsa-miR-3160-5p, hsa-miR-3161, hsa-miR-3162-3p, hsa-miR-3162-5p, hsa-miR-3163, hsa-miR-3164, hsa-miR-3165,
hsa-miR-3166, hsa-miR-3167, hsa-miR-3168, hsa-miR-3169, hsa-miR-3170, hsa-miR-3171, hsa-miR-3173-3p, hsa-miR-3173-5p, hsa-miR-3174, hsa-miR-3175, hsa-miR-3176, hsa-miR-3177-5p, hsa-miR-3179, hsa-miR-3180, hsa-miR-3180-3p, hsa-miR-3180-5p, hsa-miR-3182, hsa-miR-3183, hsa-miR-3184-3p, hsa-miR-3184-5p, hsa-miR-3185, hsa-miR-3186-3p, hsa-miR-3187-3p, hsa-miR-3187-5p, hsa-miR-3188,
hsa-miR-3189-3p, hsa-miR-3190-3p, hsa-miR-3190-5p, hsa-miR-3191-3p, hsa-miR-3191-5p, hsa-miR-3192-3p, hsa-miR-3192-5p, hsa-miR-3194-3p, hsa-miR-3194-5p, hsa-miR-3196, hsa-miR-3198, hsa-miR-3199, hsa-miR-32-3p, hsa-miR-32-5p, hsa-miR-3200-3p, hsa-miR-3200-5p, hsa-miR-3201, hsa-miR-3202, hsa-miR-320a-3p, hsa-miR-320b, hsa-miR-320c, hsa-miR-320d, hsa-miR-320e, hsa-miR-323a-3p, hsa-miR-323a-5p,
hsa-miR-323b-3p, hsa-miR-324-3p, hsa-miR-324-5p, hsa-miR-326, hsa-miR-328-3p, hsa-miR-328-5p, hsa-miR-329-3p, hsa-miR-329-5p, hsa-miR-330-3p, hsa-miR-330-5p, hsa-miR-331-3p, hsa-miR-331-5p, hsa-miR-335-3p, hsa-miR-335-5p, hsa-miR-337-3p, hsa-miR-338-3p, hsa-miR-338-5p, hsa-miR-339-5p, hsa-miR-33a-3p, hsa-miR-33a-5p, hsa-miR-33b-3p, hsa-miR-33b-5p, hsa-miR-340-3p, hsa-miR-340-5p, hsa-miR-342-3p,
hsa-miR-342-5p, hsa-miR-345-3p, hsa-miR-345-5p, hsa-miR-346, hsa-miR-34a-3p, hsa-miR-34a-5p, hsa-miR-34b-3p, hsa-miR-34b-5p, hsa-miR-34c-3p, hsa-miR-34c-5p, hsa-miR-3529-3p, hsa-miR-3529-5p, hsa-miR-3605-5p, hsa-miR-3606-3p, hsa-miR-3606-5p, hsa-miR-3609, hsa-miR-361-3p, hsa-miR-361-5p, hsa-miR-3610, hsa-miR-3611, hsa-miR-3612, hsa-miR-3613-3p, hsa-miR-3613-5p, hsa-miR-3614-3p, hsa-miR-3614-5p,
hsa-miR-3615, hsa-miR-3616-3p, hsa-miR-3616-5p, hsa-miR-3617-3p, hsa-miR-3617-5p, hsa-miR-3619-3p, hsa-miR-3619-5p, hsa-miR-362-3p, hsa-miR-362-5p, hsa-miR-3620-3p, hsa-miR-3620-5p, hsa-miR-3621, hsa-miR-3622a-3p, hsa-miR-3622a-5p, hsa-miR-3622b-3p, hsa-miR-3622b-5p, hsa-miR-363-3p, hsa-miR-363-5p, hsa-miR-3646, hsa-miR-3649, hsa-miR-3650, hsa-miR-3651, hsa-miR-3652, hsa-miR-3658, hsa-miR-3659,
hsa-miR-365a-3p, hsa-miR-365a-5p, hsa-miR-365b-3p, hsa-miR-365b-5p, hsa-miR-3660, hsa-miR-3661, hsa-miR-3662, hsa-miR-3663-3p, hsa-miR-3663-5p, hsa-miR-3664-3p, hsa-miR-3664-5p, hsa-miR-3665, hsa-miR-3666, hsa-miR-3667-3p, hsa-miR-3667-5p, hsa-miR-3668, hsa-miR-367-3p, hsa-miR-367-5p, hsa-miR-3670, hsa-miR-3671, hsa-miR-3672, hsa-miR-3674, hsa-miR-3675-3p, hsa-miR-3675-5p, hsa-miR-3677-5p,
hsa-miR-3678-3p, hsa-miR-3678-5p, hsa-miR-3679-3p, hsa-miR-3679-5p, hsa-miR-3680-3p, hsa-miR-3681-3p, hsa-miR-3681-5p, hsa-miR-3682-3p, hsa-miR-3682-5p, hsa-miR-3685, hsa-miR-3686, hsa-miR-3688-3p, hsa-miR-3688-5p, hsa-miR-3689a-3p, hsa-miR-3689b-3p, hsa-miR-3689c, hsa-miR-3689d, hsa-miR-369-3p, hsa-miR-369-5p, hsa-miR-3690, hsa-miR-3691-3p, hsa-miR-3691-5p, hsa-miR-3692-3p, hsa-miR-3692-5p, hsa-miR-370-3p,
hsa-miR-370-5p, hsa-miR-3714, hsa-miR-371a-3p, hsa-miR-371a-5p, hsa-miR-371b-3p, hsa-miR-371b-5p, hsa-miR-372-3p, hsa-miR-372-5p, hsa-miR-373-3p, hsa-miR-373-5p, hsa-miR-374a-3p, hsa-miR-374a-5p, hsa-miR-374b-3p, hsa-miR-374b-5p, hsa-miR-374c-3p, hsa-miR-374c-5p, hsa-miR-375-3p, hsa-miR-376a-2-5p, hsa-miR-376a-3p, hsa-miR-376a-5p, hsa-miR-376b-3p, hsa-miR-376b-5p, hsa-miR-376c-3p, hsa-miR-376c-5p, hsa-miR-377-3p,
hsa-miR-377-5p, hsa-miR-378a-3p, hsa-miR-378a-5p, hsa-miR-378b, hsa-miR-378c, hsa-miR-378d, hsa-miR-378e, hsa-miR-378f, hsa-miR-378g, hsa-miR-378h, hsa-miR-378i, hsa-miR-378j, hsa-miR-379-3p, hsa-miR-379-5p, hsa-miR-380-3p, hsa-miR-380-5p, hsa-miR-381-3p, hsa-miR-381-5p, hsa-miR-382-3p, hsa-miR-382-5p, hsa-miR-383-3p, hsa-miR-383-5p, hsa-miR-384, hsa-miR-3907, hsa-miR-3908,
hsa-miR-3909, hsa-miR-3910, hsa-miR-3911, hsa-miR-3912-3p, hsa-miR-3912-5p, hsa-miR-3913-5p, hsa-miR-3914, hsa-miR-3915, hsa-miR-3916, hsa-miR-3918, hsa-miR-3919, hsa-miR-3920, hsa-miR-3921, hsa-miR-3922-3p, hsa-miR-3922-5p, hsa-miR-3924, hsa-miR-3925-3p, hsa-miR-3925-5p, hsa-miR-3926, hsa-miR-3927-3p, hsa-miR-3927-5p, hsa-miR-3928-3p, hsa-miR-3928-5p, hsa-miR-3929, hsa-miR-3934-3p,
hsa-miR-3934-5p, hsa-miR-3936, hsa-miR-3937, hsa-miR-3938, hsa-miR-3940-3p, hsa-miR-3940-5p, hsa-miR-3941, hsa-miR-3942-3p, hsa-miR-3942-5p, hsa-miR-3943, hsa-miR-3944-5p, hsa-miR-3945, hsa-miR-3972, hsa-miR-3973, hsa-miR-3974, hsa-miR-3975, hsa-miR-3978, hsa-miR-409-3p, hsa-miR-410-3p, hsa-miR-411-3p, hsa-miR-411-5p, hsa-miR-412-3p, hsa-miR-421, hsa-miR-422a, hsa-miR-423-3p,
hsa-miR-423-5p, hsa-miR-424-5p, hsa-miR-425-3p, hsa-miR-425-5p, hsa-miR-4251, hsa-miR-4252, hsa-miR-4253, hsa-miR-4254, hsa-miR-4255, hsa-miR-4256, hsa-miR-4257, hsa-miR-4258, hsa-miR-4259, hsa-miR-4260, hsa-miR-4261, hsa-miR-4262, hsa-miR-4263, hsa-miR-4264, hsa-miR-4265, hsa-miR-4266, hsa-miR-4267, hsa-miR-4268, hsa-miR-4269, hsa-miR-4270, hsa-miR-4271,
hsa-miR-4272, hsa-miR-4273, hsa-miR-4274, hsa-miR-4275, hsa-miR-4276, hsa-miR-4277, hsa-miR-4278, hsa-miR-4279, hsa-miR-4280, hsa-miR-4281, hsa-miR-4282, hsa-miR-4283, hsa-miR-4284, hsa-miR-4286, hsa-miR-4287, hsa-miR-4288, hsa-miR-4289, hsa-miR-429, hsa-miR-4290, hsa-miR-4291, hsa-miR-4292, hsa-miR-4293, hsa-miR-4294, hsa-miR-4295, hsa-miR-4296,
hsa-miR-4297, hsa-miR-4298, hsa-miR-4299, hsa-miR-4300, hsa-miR-4301, hsa-miR-4302, hsa-miR-4304, hsa-miR-4305, hsa-miR-4306, hsa-miR-4307, hsa-miR-4308, hsa-miR-4309, hsa-miR-431-5p, hsa-miR-4310, hsa-miR-4311, hsa-miR-4312, hsa-miR-4313, hsa-miR-4314, hsa-miR-4316, hsa-miR-4317, hsa-miR-4318, hsa-miR-4319, hsa-miR-432-3p, hsa-miR-432-5p, hsa-miR-4320,
hsa-miR-4321, hsa-miR-4322, hsa-miR-4323, hsa-miR-4324, hsa-miR-4325, hsa-miR-4326, hsa-miR-4327, hsa-miR-4328, hsa-miR-4329, hsa-miR-433-3p, hsa-miR-433-5p, hsa-miR-4330, hsa-miR-4418, hsa-miR-4420, hsa-miR-4421, hsa-miR-4422, hsa-miR-4423-3p, hsa-miR-4423-5p, hsa-miR-4424, hsa-miR-4425, hsa-miR-4426, hsa-miR-4427, hsa-miR-4428, hsa-miR-4429, hsa-miR-4430,
hsa-miR-4432, hsa-miR-4433a-3p, hsa-miR-4433a-5p, hsa-miR-4433b-3p, hsa-miR-4433b-5p, hsa-miR-4434, hsa-miR-4435, hsa-miR-4436a, hsa-miR-4436b-3p, hsa-miR-4436b-5p, hsa-miR-4437, hsa-miR-4438, hsa-miR-4439, hsa-miR-4441, hsa-miR-4443, hsa-miR-4445-5p, hsa-miR-4446-3p, hsa-miR-4446-5p, hsa-miR-4447, hsa-miR-4448, hsa-miR-4450, hsa-miR-4451, hsa-miR-4452, hsa-miR-4453, hsa-miR-4454,
hsa-miR-4455, hsa-miR-4456, hsa-miR-4457, hsa-miR-4458, hsa-miR-4460, hsa-miR-4462, hsa-miR-4463, hsa-miR-4464, hsa-miR-4465, hsa-miR-4466, hsa-miR-4467, hsa-miR-4468, hsa-miR-4469, hsa-miR-4470, hsa-miR-4471, hsa-miR-4472, hsa-miR-4473, hsa-miR-4474-3p, hsa-miR-4474-5p, hsa-miR-4475, hsa-miR-4476, hsa-miR-4477a, hsa-miR-4477b, hsa-miR-4478, hsa-miR-448,
hsa-miR-4480, hsa-miR-4481, hsa-miR-4482-3p, hsa-miR-4482-5p, hsa-miR-4483, hsa-miR-4484, hsa-miR-4485-5p, hsa-miR-4486, hsa-miR-4487, hsa-miR-4488, hsa-miR-4489, hsa-miR-4490, hsa-miR-4491, hsa-miR-4492, hsa-miR-4493, hsa-miR-4494, hsa-miR-4495, hsa-miR-4496, hsa-miR-4498, hsa-miR-4499, hsa-miR-449a, hsa-miR-449b-3p, hsa-miR-449b-5p, hsa-miR-449c-5p, hsa-miR-4500,
hsa-miR-4501, hsa-miR-4502, hsa-miR-4504, hsa-miR-4505, hsa-miR-4507, hsa-miR-4508, hsa-miR-4509, hsa-miR-450a-1-3p, hsa-miR-450a-2-3p, hsa-miR-450a-5p, hsa-miR-450b-3p, hsa-miR-450b-5p, hsa-miR-4510, hsa-miR-4511, hsa-miR-4512, hsa-miR-4513, hsa-miR-4514, hsa-miR-4515, hsa-miR-4516, hsa-miR-4517, hsa-miR-4518, hsa-miR-4519, hsa-miR-451a, hsa-miR-451b, hsa-miR-452-3p,
hsa-miR-452-5p, hsa-miR-4520-3p, hsa-miR-4521, hsa-miR-4523, hsa-miR-4524a-3p, hsa-miR-4524a-5p, hsa-miR-4524b-3p, hsa-miR-4524b-5p, hsa-miR-4525, hsa-miR-4526, hsa-miR-4527, hsa-miR-4528, hsa-miR-4529-5p, hsa-miR-4530, hsa-miR-4531, hsa-miR-4533, hsa-miR-4534, hsa-miR-4535, hsa-miR-4536-3p, hsa-miR-4536-5p, hsa-miR-4537, hsa-miR-4538, hsa-miR-4539, hsa-miR-454-3p, hsa-miR-454-5p,
hsa-miR-455-3p, hsa-miR-455-5p, hsa-miR-4632-3p, hsa-miR-4632-5p, hsa-miR-4633-3p, hsa-miR-4635, hsa-miR-4638-3p, hsa-miR-4638-5p, hsa-miR-4639-3p, hsa-miR-4639-5p, hsa-miR-4640-3p, hsa-miR-4640-5p, hsa-miR-4641, hsa-miR-4642, hsa-miR-4643, hsa-miR-4644, hsa-miR-4645-3p, hsa-miR-4645-5p, hsa-miR-4646-3p, hsa-miR-4646-5p, hsa-miR-4647, hsa-miR-4648, hsa-miR-4649-3p, hsa-miR-4649-5p, hsa-miR-4650-3p,
hsa-miR-4650-5p, hsa-miR-4651, hsa-miR-4652-3p, hsa-miR-4652-5p, hsa-miR-4653-3p, hsa-miR-4653-5p, hsa-miR-4654, hsa-miR-4655-3p, hsa-miR-4655-5p, hsa-miR-4656, hsa-miR-4657, hsa-miR-4658, hsa-miR-4659a-3p, hsa-miR-4659a-5p, hsa-miR-4659b-3p, hsa-miR-4659b-5p, hsa-miR-466, hsa-miR-4660, hsa-miR-4661-3p, hsa-miR-4662a-3p, hsa-miR-4662a-5p, hsa-miR-4662b, hsa-miR-4663, hsa-miR-4664-5p, hsa-miR-4665-3p,
hsa-miR-4665-5p, hsa-miR-4666a-3p, hsa-miR-4666a-5p, hsa-miR-4666b, hsa-miR-4667-3p, hsa-miR-4667-5p, hsa-miR-4668-3p, hsa-miR-4668-5p, hsa-miR-4670-3p, hsa-miR-4671-3p, hsa-miR-4671-5p, hsa-miR-4672, hsa-miR-4673, hsa-miR-4674, hsa-miR-4675, hsa-miR-4676-3p, hsa-miR-4676-5p, hsa-miR-4677-3p, hsa-miR-4677-5p, hsa-miR-4678, hsa-miR-4679, hsa-miR-4680-3p, hsa-miR-4680-5p, hsa-miR-4681, hsa-miR-4682,
hsa-miR-4683, hsa-miR-4684-3p, hsa-miR-4684-5p, hsa-miR-4685-3p, hsa-miR-4685-5p, hsa-miR-4686, hsa-miR-4687-5p, hsa-miR-4688, hsa-miR-4689, hsa-miR-4690-3p, hsa-miR-4690-5p, hsa-miR-4691-3p, hsa-miR-4691-5p, hsa-miR-4692, hsa-miR-4693-3p, hsa-miR-4693-5p, hsa-miR-4694-3p, hsa-miR-4695-3p, hsa-miR-4695-5p, hsa-miR-4696, hsa-miR-4697-3p, hsa-miR-4697-5p, hsa-miR-4698, hsa-miR-4699-3p, hsa-miR-4699-5p,
hsa-miR-4700-3p, hsa-miR-4700-5p, hsa-miR-4701-3p, hsa-miR-4701-5p, hsa-miR-4703-3p, hsa-miR-4703-5p, hsa-miR-4704-3p, hsa-miR-4704-5p, hsa-miR-4705, hsa-miR-4706, hsa-miR-4707-3p, hsa-miR-4707-5p, hsa-miR-4708-3p, hsa-miR-4708-5p, hsa-miR-4709-3p, hsa-miR-4709-5p, hsa-miR-4710, hsa-miR-4711-3p, hsa-miR-4711-5p, hsa-miR-4712-3p, hsa-miR-4712-5p, hsa-miR-4713-3p, hsa-miR-4713-5p, hsa-miR-4714-3p, hsa-miR-4714-5p,
hsa-miR-4715-3p, hsa-miR-4715-5p, hsa-miR-4716-3p, hsa-miR-4716-5p, hsa-miR-4717-3p, hsa-miR-4717-5p, hsa-miR-4718, hsa-miR-4719, hsa-miR-4720-5p, hsa-miR-4721, hsa-miR-4722-3p, hsa-miR-4722-5p, hsa-miR-4723-3p, hsa-miR-4723-5p, hsa-miR-4724-5p, hsa-miR-4725-3p, hsa-miR-4725-5p, hsa-miR-4726-3p, hsa-miR-4726-5p, hsa-miR-4727-3p, hsa-miR-4727-5p, hsa-miR-4728-3p, hsa-miR-4728-5p, hsa-miR-4729, hsa-miR-4731-3p
